Gene list: phosphatidylinositol-3-phosphate binding
Species: Homo sapiens
Database: Harmonizome dataset GO Molecular Function Annotations
Description: Interacting selectively and non-covalently with phosphatidylinositol-3-phosphate, a derivative of phosphatidylinositol in which the inositol ring is phosphorylated at the 3' position. (Gene Ontology, GO_0032266)
Link: http://amigo.geneontology.org/amigo/term/GO:0032266
Set type: molecular function
Association: gene-molecular function associations from curated gene annotations
Measurement: association by literature curation

Genes (26):
BBS5 DAB2IP JPH2 KIF16B LANCL2 NCF4 PARD3 PHLDA3 PLEKHA5 PLEKHF1 RS1 SESTD1 SH3PXD2B SNX13 SNX27 SNX3 TECPR1 VPS36 WASHC2C WDR45 WDR45B WIPI1 WIPI2 ZFYVE19 ZFYVE26
ZFYVE28
